Gene class: Single cell expression cluster 62: Smooth muscle cells - Muscle contraction
Species: Homo sapiens
Database: Human Protein Atlas

Genes (172):
HSPB7, SNAPC2, IL17B, HACD1, BAG2, MYLK, MICAL1, TPM2, C12orf57, CCDC102A, OXTR, PPP1R12C, RCAN2, NT5C3B, TAF9B, MAP7D3, CTF1, MINDY2, CBX6, MSRB2, DAPK3, DSTN, RBPMS2, CAVIN3, MCAM,
MOB2, LMOD1, TGFB1I1, NEXN, EN1, SLIT3, PLN, ADARB1, ALDH1B1, NRIP2, ACTG2, WTIP, ITGB1BP2, NTRK3, CSRP1, HOXC6, SYNPO2, FHL1, ZBTB7C, ANXA6, SPEG, DACT3, PYGB, SPOP, ILK,
KANK2, SBSPON, SUSD5, DMPK, TMEM47, TWSG1, CCDC3, AOPEP, SPRYD3, ITGA8, MYOCD, WDR1, RRAS, SORBS1, CTPS1, SVIL, DNAJB5, PLS3, KIF5B, C5orf24, NCS1, AOC3, RAMP1, SLMAP, ARHGEF25,
TAGLN, S1PR3, KLHL42, KCTD10, PDLIM7, CNN1, FERMT2, LIX1L, EOGT, ARMC1, SMIM10, CD151, CBX7, NTF3, SELENOM, BARX1, THRA, RERGL, ACTC1, DES, SYNM, ENAH, PPP1R12B, HEY2, TNC,
LTBP1, CSPG4, MYH10, RAB23, ACTN1, ARHGEF10L, RASL12, EID1, DCD, FLNA, HCFC1R1, ZFYVE21, SRF, TPM1, MXRA7, MYH11, CSDE1, HTR1B, ZCCHC12, ZFHX3, FBXL22, AMER1, MARVELD1, FILIP1, COX7A1,
SMTN, POPDC2, ZBTB47, CCDC107, ADRA2C, CFL2, ITGB1, UNC45A, MYL9, CAVIN1, NOL3, LZTS2, PLPBP, FBXO30, KCNMB1, HSPB6, PALLD, FLNC, MRGPRF, STIMATE-MUSTN1, TACR2, ESD, JPH2, TCEAL3, MFGE8,
SNX7, CRTAP, NXPH3, IRAG1, MYL6, CCN3, SPEGNB, OLFML2A, ACTA2, MSRB3, PRUNE2, SH3BGRL, NME4, SHISA4, TNS1, SPARCL1, LPP, HOXC8, LDOC1, PPP1R14A, RNF180, CALD1
